syndromic X-linked intellectual disability
Saccharomyces cerevisiae S288C, Alliance of Genome Resources disease annotations

A syndromic intellectual disability characterized by an X-linked inheritance pattern.

Identifier: DOID:0060309
Synonyms: syndromic X-linked mental retardation
Parent terms: is a syndromic intellectual disability; is a X-Linked Intellectual Developmental Disorders
Child terms with annotated genes: Arts syndrome (4); syndromic X-linked intellectual disability 5 (1); MEHMO syndrome (1); syndromic X-linked intellectual disability Hedera type (1); syndromic X-linked intellectual disability Najm type (2); syndromic X-linked intellectual disability Claes-Jensen type (1); syndromic X-linked intellectual disability Turner type (1); syndromic X-linked intellectual disability Siderius type (1); Wilson-Turner syndrome (2); corpus callosum agenesis-intellectual disability-coloboma-micrognathia syndrome (1); syndromic X-linked intellectual disability Nascimento type (1); syndromic X-linked intellectual disability 14 (1); syndromic X-linked intellectual disability Cabezas type (1); syndromic X-linked intellectual disability Raymond type (1); Christianson syndrome (1); syndromic X-linked intellectual developmental disorder, Snijders Blok type (2); syndromic X-linked mental retardation 35 (1); Van Esch-O'Driscoll syndrome (1); X-linked intellectual developmental disorder 108 (1); Mullegama-Klein-Martinez syndrome (1); X-linked intellectual disability-short stature-overweight syndrome (1); Raynaud-Claes syndrome (1); Partington syndrome (1); X-linked Aarskog syndrome (2)
Evidence codes: IEA electronic annotation

Associated genes (3):
- TAF1 (histone acetyltransferase): implicated via orthology, IEA based on TAF1 (Hsa)
- TOM1 (E3 ubiquitin-protein ligase TOM1): implicated via orthology, IEA based on eel-1 (Cel)
- JHD1: implicated via orthology, IEA based on jmjd-1.2 (Cel)

Further genes annotated to more specific terms (26):
- APS1 (Aps1p)
- CUL3 (cullin CUL3)
- DBP1 (putative DEAD-box ATP-dependent RNA helicase DBP1)
- DED1 (DEAD-box ATP-dependent RNA helicase DED1)
- ERF2 (palmitoyltransferase ERF2)
- GCD11 (translation initiation factor eIF2 subunit gamma)
- GEF1 (Gef1p)
- HOS1 (histone deacetylase)
- HRR25 (serine/threonine protein kinase HRR25)
- IRR1 (cohesin subunit IRR1)
- JHD2 (histone demethylase)
- LAS1 (rRNA-processing protein LAS1)
- NHX1 (bifunctional K:H/Na:H antiporter NHX1)
- POL1 (DNA-directed DNA polymerase alpha catalytic subunit POL1)
- PRS1 (ribose phosphate diphosphokinase subunit PRS1)
- PRS2 (ribose phosphate diphosphokinase subunit PRS2)
- PRS3 (ribose phosphate diphosphokinase subunit PRS3)
- PRS4 (ribose phosphate diphosphokinase subunit PRS4)
- RAD6 (E2 ubiquitin-conjugating protein RAD6)
- ROM1 (Rho family guanine nucleotide exchange factor ROM1)
- ROM2 (Rho family guanine nucleotide exchange factor ROM2)
- RPL10 (60S ribosomal protein uL16 RPL10)
- TAP42 (Tap42p)
- THO2 (Tho2p)
- UPF3 (Upf3p)
- YHP1 (Yhp1p)
